negative regulation of toll-like receptor signaling pathway
Canis lupus familiaris, Gene Ontology annotations

Any process that stops, prevents, or reduces the frequency, rate, or extent of toll-like receptor signaling pathway.

Identifier: GO:0034122
Synonyms: negative regulation of TLR signaling pathway; negative regulation of toll-like receptor signalling pathway
Parent terms: is a negative regulation of immune system process; is a negative regulation of signal transduction; is a regulation of toll-like receptor signaling pathway
Regulates: negatively regulates toll-like receptor signaling pathway
Child terms with annotated genes: negative regulation of MyD88-dependent toll-like receptor signaling pathway (3); negative regulation of MyD88-independent toll-like receptor signaling pathway (1)
Aspect: biological process
Evidence codes: IBA biological aspect of ancestor; IEA electronic annotation

Genes annotated directly (3):
- GPR108 (G protein-coupled receptor 108): involved in, IBA
- NFKBIL1 (NFKB inhibitor like 1): involved in, IBA; IEA
- OTUD4 (OTU deubiquitinase 4): involved in, IBA; IEA

Genes annotated directly: involved in, IEA (6):
ARRB2 CACTIN GPS2 LGR4 PDPK1 SMPDL3B

Further genes annotated to more specific terms (4):
- SMURF1 (SMAD specific E3 ubiquitin protein ligase 1)
- SMAD6 (SMAD family member 6)
- SARM1 (sterile alpha and TIR motif containing 1)
- TGFB1 (transforming growth factor beta 1)
